# neuromuscular process controlling posture (GO:0050884)

Organism: Mus musculus
Source: miEAA, GO Annotations indirect mature

microRNAs (61):
- mmu-let-7b-5p
- mmu-miR-105
- mmu-miR-10a-5p
- mmu-miR-10b-5p
- mmu-miR-1195
- mmu-miR-1199-5p
- mmu-miR-124-3p
- mmu-miR-129-1-3p
- mmu-miR-129-2-3p
- mmu-miR-132-3p
- mmu-miR-136-5p
- mmu-miR-149-5p
- mmu-miR-150-5p
- mmu-miR-15a-5p
- mmu-miR-17-5p
- mmu-miR-181a-5p
- mmu-miR-181b-5p
- mmu-miR-1896
- mmu-miR-1971
- mmu-miR-1981-5p
- mmu-miR-22-3p
- mmu-miR-223-3p
- mmu-miR-291a-3p
- mmu-miR-294-3p
- mmu-miR-295-3p
- mmu-miR-301b-3p
- mmu-miR-302a-3p
- mmu-miR-302b-3p
- mmu-miR-302d-3p
- mmu-miR-3059-5p
- mmu-miR-3064-3p
- mmu-miR-3064-5p
- mmu-miR-3073a-5p
- mmu-miR-3075-5p
- mmu-miR-3083-5p
- mmu-miR-3085-3p
- mmu-miR-3089-5p
- mmu-miR-30e-5p
- mmu-miR-3109-3p
- mmu-miR-3110-5p
- mmu-miR-324-3p
- mmu-miR-327
- mmu-miR-339-5p
- mmu-miR-340-5p
- mmu-miR-3473b
- mmu-miR-362-5p
- mmu-miR-377-3p
- mmu-miR-425-5p
- mmu-miR-433-3p
- mmu-miR-470-5p
- mmu-miR-5125
- mmu-miR-5127
- mmu-miR-5135
- mmu-miR-539-5p
- mmu-miR-541-5p
- mmu-miR-665-3p
- mmu-miR-669f-3p
- mmu-miR-686
- mmu-miR-706
- mmu-miR-7b-5p
- mmu-miR-804
